Organism: Caenorhabditis elegans
Source: TFLink, small- and large-scale evidence

Targets (217):
adm-4, adr-1, aipl-1, algn-14, apb-1, asd-1, atad-3, bag-1, bet-2, bir-1, bmy-1, calu-2, cap-1, cav-2, cdc-48.1, cdc-73, cdk-7, cebp-2, cec-7, ced-5, ceh-39, cept-2, cest-5.1, cfim-1, chaf-2,
chst-1, cJTB-like, cnx-1, coa-3, cogc-3, col-2, col-71, copz-1, cox-6B, cpf-2, cpn-3, cpsf-1, cwc-15, cyn-10, cyn-4, czw-1, dhhc-4, dhs-1, dld-1, dnj-19, dpm-3, drap-1, drr-2, duo-3, ears-2,
edc-4, eef-1A.1, eel-1, ehs-1, eif-3.E, eif-3.I, ekl-4, elpc-2, elpc-4, enu-3.3, enu-3.5, eor-2, exos-8, exos-9, farl-11, fbxb-58, fib-1, fubl-2, gex-3, gfm-1, gly-9, hach-1, hcp-6, hda-11, hel-1,
his-1, his-2, his-3, his-4, his-48, hsp-60, idhg-1, ife-4, iff-2, ify-1, imb-1, ints-4, jtr-1, knl-1, knl-3, larp-1, let-630, lin-45, lin-54, lin-66, lin-7, lpd-2, lrk-1, madf-11, mdt-18,
mdt-19, mdt-8, mek-5, mex-1, mff-2, mib-1, mlcd-1, mog-3, mppb-1, mrck-1, mrpl-18, mrps-28, mrps-35, mrt-2, mtcu-2, mtm-3, mut-15, mys-1, mzt-1, nasp-2, ndc-80, nhl-2, nhr-47, nmad-1, npp-13,
npp-6, npp-7, nrde-2, nrde-4, nsf-1, osgl-1, otub-2, pas-3, pbs-3, pde-4, pdhk-2, pdi-6, pfd-5, phm-2, pinn-1, plrg-1, pole-1, pph-4.1, pptr-2, pqn-51, psf-1, rab-7, rae-1, rbbp-5, rbd-1,
rfc-4, rict-1, rnh-2, rom-4, rpl-12, rpl-15, rpl-22, rpl-35A, rpl-37A, rpl-7A, rps-12, rps-20, rps-23, rps-24, rps-28, rtcb-1, sam-4, san-1, sas-4, sax-2, sec-12, sec-61.G, seip-1, set-16, set-2,
set-21, ska-1, ska-3, slc-25A42, smc-3, sna-2, snr-1, snr-2, snx-13, sop-3, spcs-3, spd-1, spd-5, spe-48, sqd-1, sre-1, sre-23, srh-89, sucl-1, sur-7, sws-1, taf-7.2, tag-124, tag-340, tasp-1,
thoc-5, tpp-2, ttll-4, txbp-3, ufd-2, unc-112, unc-115, unc-40, unc-85, uri-1, vha-13, vig-1, vps-20, wip-1, xnd-1, zipt-9, zyg-1

Transcription factor: ceh-31 (Homeobox protein ceh-31)
